# SG_ydaF iModulon

Organism: Escherichia coli K-12 MG1655
Source: iModulonDB, dataset precise815
Method: independent component analysis of an RNA expression compendium
Expression variance explained: 0.10%

Member genes:
- ydaF (b4527): Rac prophage; DUF1391 domain-containing protein YdaF [Function unknown]
- yqgC (b2940): protein YqgC [Function unknown]

Category: Unknown
